PTDSS2 (Homo sapiens): relations recorded in curated interaction databases

PTDSS2 interacts with ACKR2 (BioGRID) [PMID 33961781]; ADGRE5 (BioGRID) [PMID 33961781]; ADORA2B (BioGRID) [PMID 33961781]; AHSA1 (BioGRID) [PMID 35271311]; AMFR (BioGRID) [PMID 32614325]; APLNR (BioGRID) [PMID 33961781]; AQP3 (BioGRID) [PMID 33961781]; ASIC4 (BioGRID) [PMID 33961781]; B3GALT4 (BioGRID) [PMID 33961781]; B3GNT3 (BioGRID) [PMID 33961781]; CCDC47 (BioGRID) [PMID 35271311]; CCNF (BioGRID) [PMID 36114006]; CCR6 (BioGRID) [PMID 33961781]; CD70 (BioGRID) [PMID 33961781]; CDS2 (BioGRID) [PMID 33961781]; CLEC2D (BioGRID) [PMID 33961781]; CLPP (BioGRID) [PMID 32628020]; CMKLR1 (BioGRID) [PMID 33961781]; DRD3 (BioGRID) [PMID 33961781]; DUSP23 (BioGRID) [PMID 27432908]; EDNRA (BioGRID) [PMID 33961781]; ENTPD2 (BioGRID) [PMID 33961781]; ENTPD7 (BioGRID) [PMID 33961781]; F2RL1 (IntAct/BioGRID) [PMID 28298427, 33961781]; FFAR1 (BioGRID) [PMID 33961781].
PTDSS2 interacts with FKBP4 (BioGRID) [PMID 35271311]; FKBP5 (BioGRID) [PMID 35271311]; FPR2 (BioGRID) [PMID 33961781]; GP5 (BioGRID) [PMID 33961781]; GPR173 (BioGRID) [PMID 33961781]; GPR182 (BioGRID) [PMID 33961781]; GPR35 (BioGRID) [PMID 33961781]; GPR45 (BioGRID) [PMID 33961781]; GPR55 (BioGRID) [PMID 33961781]; H2AC14 (BioGRID) [PMID 35271311]; H2AJ (BioGRID) [PMID 35271311]; HMOX1 (BioGRID) [PMID 33961781]; HNRNPR (BioGRID) [PMID 22939629]; HS2ST1 (BioGRID) [PMID 33961781]; HSP90AA1 (BioGRID) [PMID 35271311]; HSP90AB1 (BioGRID) [PMID 35271311]; ILF3 (BioGRID) [PMID 22939629]; KCNK1 (BioGRID) [PMID 33961781]; LMBR1L (BioGRID) [PMID 31073040]; LPAR1 (BioGRID) [PMID 33961781]; LPAR2 (BioGRID) [PMID 33961781]; LRRC25 (BioGRID) [PMID 33961781]; MARCHF8 (BioGRID) [PMID 32614325]; MBOAT1 (IntAct/BioGRID) [PMID 26496610]; MRGPRX4 (BioGRID) [PMID 33961781].
PTDSS2 interacts with NUDC (BioGRID) [PMID 35271311]; OPRL1 (BioGRID) [PMID 33961781]; OTULINL (BioGRID) [PMID 31056421]; P2RX2 (BioGRID) [PMID 33961781]; P2RY1 (BioGRID) [PMID 33961781]; P2RY12 (IntAct/BioGRID) [PMID 28514442]; P2RY2 (BioGRID) [PMID 33961781]; P2RY8 (BioGRID) [PMID 33961781]; PIGN (BioGRID) [PMID 33961781]; RAMP3 (BioGRID) [PMID 33961781]; RETREG3 (BioGRID) [PMID 33961781]; RPAP3 (BioGRID) [PMID 35271311]; S1PR1 (BioGRID) [PMID 33961781]; S1PR4 (BioGRID) [PMID 33961781]; SHISAL1 (BioGRID) [PMID 33961781]; SLC1A1 (BioGRID) [PMID 33961781]; SLC22A4 (BioGRID) [PMID 33961781]; SPPL2B (BioGRID) [PMID 33961781]; STARD3NL (BioGRID) [PMID 33961781]; STOM (IntAct/BioGRID) [PMID 27173435]; SYP (BioGRID) [PMID 33961781]; TACR1 (BioGRID) [PMID 33961781]; TCTN3 (IntAct/BioGRID) [PMID 26638075]; TGOLN2 (BioGRID) [PMID 35696571]; TIPARP (BioGRID) [PMID 35439318].
PTDSS2 interacts with TMEM184A (BioGRID) [PMID 33961781]; TMEM41B (BioGRID) [PMID 30352685]; TMEM63A (BioGRID) [PMID 33961781]; TMEM72 (BioGRID) [PMID 33961781]; TP53 (BioGRID) [PMID 32807901]; TRIM25 (BioGRID) [PMID 29117863]; TRIM67 (BioGRID) [PMID 36215168]; TSPAN15 (BioGRID) [PMID 33961781]; URI1 (BioGRID) [PMID 35271311]; VIPR1 (BioGRID) [PMID 33961781]; VIPR2 (BioGRID) [PMID 33961781].